# proteasomal protein catabolic process

Organism: Candidozyma auris
Source: Gene Ontology annotations
Aspect: biological process
Evidence codes: IEA electronic annotation

The chemical reactions and pathways resulting in the breakdown of a protein or peptide by hydrolysis of its peptide bonds that is mediated by the proteasome.

Genes annotated directly (1):
- B9J08_001477: acts upstream of or within, IEA

Further genes annotated to more specific terms (17):
B9J08_000658, B9J08_001152, B9J08_001647, B9J08_002160, B9J08_002430, B9J08_002645, B9J08_002673, B9J08_002736, B9J08_002749, B9J08_003168, B9J08_003228, B9J08_003689, B9J08_004363, B9J08_004647, CJI97_002698, CJI97_004596, UBR2

Identifier: GO:0010498
Synonyms: proteasome-mediated protein catabolic process; proteasome-mediated protein catabolism
Parent terms: is a protein catabolic process
Child terms with annotated genes: ERAD pathway (1); proteasome-mediated ubiquitin-dependent protein catabolic process (16)
